Organism: Saccharomyces cerevisiae S288C
Source: Gene Ontology annotations
Aspect: molecular function
Evidence codes: IBA biological aspect of ancestor; IDA direct assay; IEA electronic annotation; IMP mutant phenotype

Genes annotated directly (1):
- DBR1: enables, IDA PMID:1850323; IMP PMID:1850323; IDA PMID:35459748; IBA; 1 more

GO term: RNA lariat debranching enzyme activity
Catalysis of the hydrolysis of branched RNA structures that contain vicinal 2'-5'- and 3'-5'-phosphodiester bonds at a branch point nucleotide.
Identifier: GO:0008419
Parent terms: is a RNA endonuclease activity producing 5'-phosphomonoesters, hydrolytic mechanism
